Organism: Homo sapiens
Source: Enrichr library CellMarker Augmented 2021
Set type: marker genes of a cell type
Resource: http://biocc.hrbmu.edu.cn/CellMarker/

Genes (102):
TRBV21-1 TRBV29-1 CXCR3 TRBV20-1 TRBV11-1 TRAV35 TRBV18 TRAV27 IL17F TRAV30 CD2 TRBV5-5 TRBV5-6 TRAV26-1 CD3D TRBV3-1 TRBC1 TRBV10-3 TRBV10-1 TRAV38-1 TRBV4-1 TRAV12-1 TRAV19 FOXP3 TRAV1-1
TRAV14DV4 GZMB TRBV7-9 TRAV10 TRAV8-2 TRAV29DV5 TRBV6-2 CD3E IL21 TRAV36DV7 IL22 IL17A UBASH3A TRBV14 TRAV1-2 TRAV23DV6 TRBV5-4 CD5 TRAV3 TRBV7-6 TRAV8-4 TRBV19 FASLG PDCD1 CTLA4
FTH1P22 TRAV38-2DV8 TRAV25 TRAV8-1 TRBV6-1 TRBV7-8 TRAV5 LTA SIRPG TRAV24 TRAV21 IFNG TRBV9 TRBV10-2 IL2 TRBV7-3 TRAV17 TRDV1 TRAV4 TRBV24-1 TRBV11-3 TRAV20 TRBV6-6 TRBV4-2 TRAV34
TRBV5-8 TRBV7-2 TRAV8-6 TRAV13-2 TRAV2 IL2RA TRBV2 TRAV41 TRBV15 TRAV9-2 TNFRSF4 ICOS TRAV12-3 TRAV22 TRBV30 TRBV5-1 TRBV27 TRAV39 TRAV13-1 TRAV16 TRAV26-2 CD7 TRAV12-2 TRAV8-3 CD40LG
TRAV6 TRBV6-5

Gene set: Foxp3+IL-17+ T cell:Undefined
